# PMC5012577-pone.0161608.s004.xlsx-PNV Preg Down Confident txt-Unnamed 1

Organism: Homo sapiens
Source: Enrichr library Rummagene signatures
Set type: gene sets mined from supplementary tables of open-access papers
Resource: https://rummagene.com/

Labelled down (1333):
AASS ABCD2 ABI3BP ACBD7 ACOT6 ACOX2 ACOX3 ACSBG1 ACSL6 ACSM3 ACTN2 ADAM11 ADAM22 ADAM23 ADAMTS12 ADAMTS2 ADAMTS6 ADAMTSL1 ADAMTSL5 ADCY5 ADCY7 ADD2 ADGB ADGRA2 ADGRA3
ADGRB3 ADGRG1 ADGRL1 ADGRL3 ADIPOQ AFF2 AGMO AGR2 AGR3 AGTR2 AHI1 AICDA AK1 AK7 AK8 AK9 AKAP4 AKAP6 AKIP1 AKNA ALCAM ALDH1A2 ALDOC ALKAL2 ALKBH2
AMH AMZ1 ANGPT4 ANGPTL1 ANKEF1 ANKFN1 ANKMY1 ANKRD42 ANLN ANO4 ANXA6 AOX1 AP3B2 APBA2 APCDD1 APLP1 AQP4 AR ARHGAP22 ARHGAP26 ARHGAP44 ARHGEF19 ARHGEF6 ARMC3 ARMH1
ARMH4 ARSI ARX ASB2 ASB5 ASB9 ASF1B ASIC2 ASPG ASPH ASPM ASTN1 ATAD2 ATAD5 ATP10A ATP10D ATP2B4 ATP8A2 ATP8B2 ATP8B4 ATRNL1 AUNIP AURKA AXIN2 B4GALT6
BARD1 BARX2 BBOX1 BBS12 BBX BCHE BCL2 BCL2L15 BEND6 BLM BNC1 BNC2 BRCA1 BRCA2 BRINP1 BRINP2 BRINP3 BRIP1 BTBD8 BTG4 BTNL9 BUB1 BUB1B BZW2 C1QTNF1
C1QTNF2 CA3 CABCOCO1 CACNA1A CACNA1C CACNA1D CACNA1G CACNA1H CACNA2D1 CACNA2D2 CACNB2 CACNG4 CADM4 CALB1 CALCOCO2 CAMKK1 CAP2 CAPS2 CAPSL CARNS1 CATIP CAVIN1 CAVIN2 CBFB CBX2
CC2D2A CCBE1 CCDC13 CCDC138 CCDC141 CCDC148 CCDC160 CCDC180 CCDC190 CCDC3 CCDC33 CCDC39 CCDC40 CCDC60 CCDC77 CCDC78 CCDC85A CCDC88A CCDC89 CCKAR CCNA1 CCNB1 CCNB2 CCNB3 CCND2
CCNF CCNO CD2 CD55 CD83 CDC20B CDC25A CDC25C CDC27 CDC6 CDC7 CDCA2 CDCA3 CDCA7 CDCA7L CDCA8 CDH11 CDH13 CDH19 CDH2 CDHR3 CDHR4 CDK5RAP2 CDKL4 CDKN2C
CDKN3 CENPE CENPF CENPI CENPL CENPN CENPT CEP112 CEP120 CEP126 CEP128 CEP170 CEP192 CEP250 CEP68 CEP72 CEP83 CEP85 CERCAM CERKL CERS1 CERS6 CFAP161 CFAP20DC CFAP210
CFAP251 CFAP263 CFAP276 CFAP300 CFAP44 CFAP45 CFAP46 CFAP52 CFAP58 CFAP61 CFAP65 CFAP69 CFAP70 CFAP77 CFAP95 CFDP1 CFTR CGA CGAS CHAF1A CHD1L CHRNA4 CHST13 CHST15 CHTF18
CIBAR2 CIDEA CILP CIRBP CIT CKAP5 CLCN2 CLCN4 CLDN10 CLDN11 CLDN9 CLEC11A CLMP CLSPN CLTRN CLVS2 CLXN CMTM5 CNMD CNP CNTLN CNTN1 CNTN3 CNTRL CNTROB
COL11A1 COL11A2 COL14A1 COL15A1 COL26A1 COL6A1 COL6A6 COL8A2 COL9A3 CORIN CPA3 CPLX2 CPXM2 CPZ CRACR2A CRPPA CSMD2 CSMD3 CSPG5 CSPP1 CUEDC1 CUEDC2 CX3CR1 CXCL12 CXCL14
CXXC4 CYGB CYP11A1 CYP17A1 CYP19A1 CYP21A1P CYP21A2 CYP2U1 CYP39A1 CYSLTR1 DACT2 DAPL1 DAW1 DCC DCDC2 DCK DCLK1 DCTD DCTPP1 DDAH2 DDHD1 DDIAS DDIT4L DDX11 DDX11L8
DDX12P DDX50 DECR1 DENND2A DENND2B DEPDC1 DEUP1 DHRS3 DIAPH3 DIPK1B DIPK2A DISP1 DKK2 DLEU7 DLG4 DMBT1 DMRT1 DMRT2 DMRTA1 DNA2 DNAAF11 DNAAF4 DNAAF6 DNAH1 DNAH10
DNAH2 DNAH5 DNAH6 DNAH7 DNAH9 DNAI1 DNAI2 DNAI3 DNAI4 DNAI7 DNAJB13 DNAJC27 DNAJC5B DNMT3L DNPH1 DOC2B DOCK10 DPP10 DPP6 DPT DPY19L2 DPY19L2P1 DPY19L2P2 DPYSL2 DPYSL3
DRC1 DRC10 DRC12 DRC2 DRC5 DRC7 DRC9 DRGX DSC1 DSN1 DST DTL DUSP3 DUT DYNC2H1 DYNC2I1 DYNLRB2 DYRK3 DZIP1 DZIP1L E2F1 ECT2 ECT2L EDA EDAR
EDARADD EDNRA EEF1B2 EFCAB10 EFCAB6 EFEMP1 EFHB EFHC1 EFHC2 EFNA5 EFR3B EIF3D EIF5A2 ELAVL2 ELF5 ELMOD1 EMILIN1 EML1 EML4 EML5 EML6 ENAH ENC1 ENKUR ENO2
ENO4 ENPP2 EPB41L2 EPHA3 EPHA4 EPHA8 EPHB1 EPHB2 EPHX1 EPN3 EPSTI1 ERCC6L EREG ERI2 ERICH2 ERICH3 ERICH6 ERICH6B ERMP1 ESPL1 ESR2 ESRRG ESYT3 EXO1 EXOG
EXTL2 EYA1 EYA2 EYA4 F10 FAIM2 FAM110B FAM124A FAM13C FAM184A FAM221A FAM229B FAM81B FANCI FAT3 FAT4 FBXL13 FBXL16 FBXL22 FBXO36 FBXO40 FBXO43 FBXO5 FEZ1 FGD3
FGFR1 FGFR2 FHL2 FILIP1L FJX1 FKBP7 FLT3 FMNL2 FNDC1 FOLH1 FOLH1B FOXJ1 FOXL2 FOXM1 FRMD4B FRMPD4 FRRS1 FSD1L FSHR FUT9 FXYD1 FXYD2 FZD2 FZD7 G2E3
GABRA4 GABRB2 GADL1 GALNT10 GALNT16 GALNT7 GALNTL6 GARNL3 GAS1 GAS2 GAS2L3 GAS6 GASK1A GATA4 GCNT1 GDF10 GDF5 GDF7 GEM GFRA1 GFRA3 GINS2 GINS3 GINS4 GLI2
GLI3 GLIPR1L1 GLIPR2 GLT8D2 GMNC GNA14 GPAM GPCPD1 GPD2 GPM6A GPR153 GPR155 GPR34 GPR37 GPR65 GPT GREB1 GREM2 GRIA2 GRIA4 GRIN2A GRIN2C GSG1L GSN GSTO2
GTSE1 H1-8 HAND2 HAS3 HDAC11 HDAC2 HDAC9 HES2 HEY2 HLF HMGB2 HOATZ HOXA10 HOXA2 HOXA3 HOXA5 HOXA6 HOXA7 HOXC6 HOXD10 HOXD9 HRH4 HROB HSPA12A HSPB6
HTRA3 HUNK IFT122 IFT22 IFT46 IFT54 IGDCC3 IGDCC4 IGFBP4 IGFBP5 IGSF10 IGSF11 IGSF9 IHH IL16 IL20RA IL33R IL7 INHA INKA2 INPP4B INSYN2B IQGAP3 IQSEC3 IQUB
IRF4 IRF8 ITGBL1 ITIH5 ITPR1 ITPRID1 IYD JPH4 KAT6B KATNAL1 KAZALD1 KBTBD12 KCNA5 KCNAB1 KCNB1 KCND2 KCND3 KCNG1 KCNH2 KCNIP3 KCNIP4 KCNJ12 KCNJ18 KCNK15 KCNK16
KCNMA1 KCNMB1 KCNN2 KCNQ3 KCNRG KCNS3 KCTD1 KCTD16 KCTD17 KCTD3 KCTD8 KHDRBS2 KIAA0408 KIAA1755 KIF11 KIF13A KIF14 KIF15 KIF18B KIF20A KIF20B KIF22 KIF23 KIF24 KIF27
KIF2C KIF3C KIF6 KIF9 KIFC1 KIRREL3 KIT KLHDC8B KNL1 KNSTRN KNTC1 KPNA7 KRT28 KRT7 KY KYAT3 LAD1 LAMA4 LAMC3 LANCL1 LANCL3 LARP6 LARS2 LBR LCA5L
LCN2 LCP1 LCTL LDHB LEP LEPR LGI1 LHCGR LHFPL1 LHX9 LIN7A LINGO1 LIX1L LMNB2 LMNTD1 LMX1A LNPEP LPAR4 LPAR5 LPCAT2 LPL LRCH2 LRFN5 LRP11 LRP1B
LRP2BP LRRC17 LRRC23 LRRC27 LRRC3B LRRC43 LRRC4B LRRC61 LRRC9 LRRK1 LRRK2 LRRN1 LSAMP LTBP1 LTBP4 LUZP2 LZTS1 MAD2L1 MAEL MAK MAOA MAP2 MAP2K6 MAP3K19 MAP7D2
MAPDA MAPK15 MAPK7 MATN2 MBL2 MBP MC5R MCC MCM10 MCM2 MCM3 MCM4 MCM6 MCM7 MCM8 MDH1B MDN1 ME2 MED12L MEF2C MEGF6 MEI1 MEIG1 MEIS2 MELK
MEPE METAP1D METRN METTL24 MEX3B MFAP4 MFSD2A MICALL2 MID1 MIMS2 MKI67 MKS1 MKX MLH1 MLLT6 MMP13 MMP17 MMS22L MN1 MNS1 MORN5 MOXD1 MPP3 MPZ MRGPRF
MRPS9 MSLN MSRB2 MTCL1 MTR MUC4 MYB MYBL1 MYBL2 MYCBPAP MYH10 MYH11 MYL2 MYLK MYO3B MYOM1 NAB1 NAPB NCAM1 NCAM2 NCAPD2 NCAPG NCAPG2 NCAPH NCOR2
NDC80 NDNF NDP NEBL NECAB1 NECAB3 NECTIN1 NEIL2 NEIL3 NEK2 NELL1 NES NETO2 NFIX NGB NGFR NHS NKD1 NLGN4X NLGN4Y NLRP1 NMB NME9 NMRAL1 NMT2
NOL4 NOS1 NOTCH2 NOTCH3 NOVA1 NPHP4 NPTX2 NPY5R NR2F1 NR2F2 NR4A3 NR5A1 NRSN2 NRXN1 NTF3 NTN5 NTNG2 NTRK2 NTRK3 NTSR1 NXPE3 OAS3 OBI1 ODAD2 OGN
OLFM1 OLFM2 OLFM4 OLFML1 ORAI2 OSBPL6 OSTN OTOG OTOGL P2RY14 P3H3 P3H4 PABPN1L PACSIN1 PAK1 PALMD PANX1 PAPSS1 PAQR4 PARD6G PARP1 PASK PATL2 PCDH10 PCDH18
PCDHAC2 PCGF2 PCLAF PCLO PCNX4 PCOLCE PCSK4 PCSK6 PCYT1B PDE10A PDE1A PDE4A PDE5A PDE9A PDGFA PDGFC PDGFRA PDGFRL PDLIM3 PDLIM4 PDYN PELI2 PENK PFN2 PGAM2
PGBD5 PGM2L1 PGR PHF19 PHF7 PHGDH PHKG1 PI15 PI16 PIERCE1 PIF1 PIH1D2 PIK3R5 PIP4K2B PIWIL1 PKDCC PLA2G4E PLA2R1 PLCB4 PLCG2 PLCH1 PLCH2 PLD4 PLD5 PLEKHA2
PLEKHB1 PLEKHG4 PLIN1 PLIN4 PLK1 PLK4 PLP1 PLS1 PLXDC2 PLXNA4 PM20D1 PNCK PNLDC1 PNPLA1 POC1B POFUT3 POLE POLH POLI POLR3B POU3F3 PPFIA4 PPIC PPM1E PPP1R12A
PPP1R12B PPP1R1B PPP1R3B PPP1R42 PPP2R2C PPT1 PRDM5 PRELP PRICKLE1 PRIMA1 PRKCA PRKD1 PRKG1 PRKRA PRLR PRMT8 PROS1 PROX1 PRR11 PRR35 PRSS16 PSAT1 PSIP1 PTCH1 PTGDR2
PTGDS PTGIS PTK7 PTPDC1 PTPRQ PYGO1 RAB34 RAB9B RACGAP1 RAD51C RAMP3 RAPGEFL1 RARRES2 RASD1 RAX RBBP8NL RBFOX1 RBM24 RBP1 RCC1 RCN1 RECK RECQL4 REEP2 REM1
RERG RET RFC5 RFTN2 RFX2 RGMA RGS10 RGS12 RGS4 RGS5 RGS6 RGS7 RHCG RIBC1 RIMKLB RIMS4 RIT2 RLBP1 RNF180 RNF32 RNFT2 ROBO1 ROPN1L ROR1 RPL22
RPL23 RPL3 RPL30 RPRML RPS20 RPS24 RPS27 RPS6KA2 RPS8 RPS9 RRAD RSPH14 RSPH3 RSPH4A RSPO1 RSPO2 RSPO3 RTKN2 RTTN RUNX1T1 RWDD2A RXRG S1PR3 SACK1D SACS
SAMSN1 SARM1 SAXO2 SCG5 SCML2 SCN2B SCUBE1 SDK1 SDR16C5 SEMA3A SEMA3C SEMA3D SEMA3G SERPINB10 SERPINB12 SERPINB5 SERPINE2 SERTAD4 SFMBT2 SFRP2 SGCA SGK2 SGO2 SGSM1 SH3BGR
SH3GL3 SH3PXD2B SHC4 SHISA2 SKA1 SKA3 SLC1A4 SLC22A1 SLC22A16 SLC22A3 SLC25A21 SLC26A3 SLC26A5 SLC26A7 SLC2A10 SLC35F3 SLC39A14 SLC45A2 SLC4A11 SLC60A1 SLC6A4 SLC7A2 SLC8A1 SLC9A5 SLCO2B1
SLCO6A1 SLIT2 SLITRK6 SMAD9 SMARCA1 SMARCD3 SMC2 SMO SMOC2 SNAP25 SNCB SNCG SNTA1 SNTN SNX19 SNX31 SOBP SORCS2 SOX11 SPAG16 SPAG17 SPAG6 SPATA18 SPATA6 SPATA6L
SPATS2 SPC24 SPC25 SPDL1 SPEF2 SPEG SPHKAP SPOCK1 SPOCK3 SPON2 SPTBN4 SPTSSB SRGAP3 SRPX SRPX2 SSBP2 SSC4D SSPN SSTR2 ST6GAL1 STAG3 STAR STARD6 STARD9 STK31
STK33 STMN2 STMND1 STOML3 STON2 STOX1 STX1B SUGP2 SULF1 SULT2B1 SUN3 SUV39H2 SV2A SV2C SVEP1 SYCP2 SYNC SYNE1 SYNGAP1 SYNM SYNPO2 SYT12 SYT2 SYT6 SYT9
TACC3 TACR1 TAFA2 TAGAP TANC1 TANGO6 TBX18 TBX2 TCF19 TCF21 TCF23 TCF4 TCF7 TCFL5 TCHP TDRD1 TDRD12 TDRKH TECTB TEKT2 TENM2 TENM3 TENT5C TFAP4 TFF2
TGFB2 TGFBR3 THBS2 THBS4 THEM5 THNSL2 THSD7B THY1 TIAM2 TICRR TIPE1 TIPE3 TLL1 TLN2 TMEM132C TMEM132D TMEM132E TMEM200A TMEM67 TMEM71 TMEM74 TMLHE TMOD1 TMPRSS4 TMTC4
TNFAIP6 TNFAIP8 TNFRSF18 TNFRSF19 TNFSF12 TNFSF12-TNFSF13 TNNC2 TNNI3 TNS4 TNXA TNXB TOGARAM2 TOP2A TPPP TPPP3 TPX2 TRAF3 TRAF5 TRAIP TRANK1 TRDN TRERF1 TRIM35 TRIM44 TRIM9
TROAP TSGA10 TSHZ3 TSNAXIP1 TSPAN1 TSPAN11 TSPOAP1 TTBK2 TTC12 TTC21B TTC23L TTC29 TTC34 TTC8 TTF2 TTK TTLL10 TTLL6 TTLL7 TTLL9 TUBE1 TWSG1 TYRO3 UBE2C UBE2T
UBE2U UBXN11 UGGT2 UNC5D UNCX UNG UPK1B USP13 USP35 UST VCAN VDR VIT VLDLR VPS13A VRK2 VSIG2 VSTM2B VTCN1 VWA3A VWA7 WASF1 WASF3 WDFY4 WDR27
WDR46 WDR76 WDR90 WDR93 WEE2 WHRN WIPF3 WNT7A WSCD2 WT1 XRRA1 ZAN ZBBX ZBTB7C ZC4H2 ZDHHC14 ZEB2 ZFHX4 ZFR2 ZKSCAN2 ZMYND12 ZNF365 ZNF367 ZNF451 ZNF469
ZNF507 ZNF512B ZNF541 ZNF697 ZP1 ZRANB3 ZSWIM2 ZWILCH

Study: PMC5012577
